DB
Homo sapiens, Harmonizome dataset Sanger Dependency Map Cancer Cell Line Proteomics

cell line derived from B-Cell Non-Hodgkin's Lymphoma Tumour (Cell Model Passports, SIDM00886)

Link: https://cellmodelpassports.sanger.ac.uk/passports/SIDM00886
Set type: cell line
Association: gene-cell line associations by differential expression of genes across cell lines
Measurement: protein expression by mass spectrometry

Higher abundance (100):
- COL6A2 (collagen type VI alpha 2 chain)
- RNF126 (ring finger protein 126)
- DBNL (drebrin like)
- NFATC2 (nuclear factor of activated T cells 2)
- LARP4B (La ribonucleoprotein 4B)
- CKAP5 (cytoskeleton associated protein 5)
- PSME4 (proteasome activator subunit 4)
- ACAP2 (ArfGAP with coiled-coil, ankyrin repeat and PH domains 2)
- RBM26 (RNA binding motif protein 26)
- TPP2 (tripeptidyl peptidase 2)
- EPS15 (epidermal growth factor receptor pathway substrate 15)
- NDRG3 (NDRG family member 3)
- SCAF4 (SR-related CTD associated factor 4)
- CMYA5 (cardiomyopathy associated 5)
- CBL (Cbl proto-oncogene)
- RPIA (ribose 5-phosphate isomerase A)
- RALGPS2 (Ral GEF with PH domain and SH3 binding motif 2)
- ZFAND6 (zinc finger AN1-type containing 6)
- LRRC40 (leucine rich repeat containing 40)
- ARHGDIA (Rho GDP dissociation inhibitor alpha)
- CLNS1A (chloride nucleotide-sensitive channel 1A)
- FOXK1 (forkhead box K1)
- DIS3 (DIS3 exosome endoribonuclease and 3'-5' exoribonuclease)
- SORL1 (sortilin related receptor 1)
- ARHGEF1 (Rho guanine nucleotide exchange factor 1)
- PBK (PDZ binding kinase)
- MYCBP2 (MYC binding protein 2)
- STAT5B (signal transducer and activator of transcription 5B)
- PRPH (peripherin)
- CAD (carbamoyl-phosphate synthetase 2, aspartate transcarbamylase, and dihydroorotase)
- EHD1 (EH domain containing 1)
- HSPA14 (heat shock protein family A (Hsp70) member 14)
- GART (phosphoribosylglycinamide formyltransferase, phosphoribosylglycinamide synthetase, phosphoribosylaminoimidazole synthetase)
- HMGN1 (high mobility group nucleosome binding domain 1)
- TNS3 (tensin 3)
- SMYD3 (SET and MYND domain containing 3)
- ADISSP (adipose secreted signaling protein)
- RPAP3 (RNA polymerase II associated protein 3)
- DCK (deoxycytidine kinase)
- ZNF148 (zinc finger protein 148)
- ACACA (acetyl-CoA carboxylase alpha)
- PAK2 (p21 (RAC1) activated kinase 2)
- TOP1 (DNA topoisomerase I)
- SRSF4 (serine and arginine rich splicing factor 4)
- MRGBP (MRG domain binding protein)
- SH3BGRL (SH3 domain binding glutamate rich protein like)
- METAP2 (methionyl aminopeptidase 2)
- STX7 (syntaxin 7)
- GSPT2 (G1 to S phase transition 2)
- CHMP4B (charged multivesicular body protein 4B)
- MSI2 (musashi RNA binding protein 2)
- APBB1IP (amyloid beta precursor protein binding family B member 1 interacting protein)
- PLEKHF1 (pleckstrin homology and FYVE domain containing 1)
- TP53 (tumor protein p53)
- STK4 (serine/threonine kinase 4)
- PAAF1 (proteasomal ATPase associated factor 1)
- FCRLA (Fc receptor like A)
- SWAP70 (switching B cell complex subunit SWAP70)
- LRCH3 (leucine rich repeats and calponin homology domain containing 3)
- MTA3 (metastasis associated 1 family member 3)
- GALK1 (galactokinase 1)
- LYPLA1 (lysophospholipase 1)
- ASS1 (argininosuccinate synthase 1)
- PI4KA (phosphatidylinositol 4-kinase alpha)
- UCHL3 (ubiquitin C-terminal hydrolase L3)
- EPS15L1 (epidermal growth factor receptor pathway substrate 15 like 1)
- POU3F4 (POU class 3 homeobox 4)
- REL (REL proto-oncogene, NF-kB subunit)
- PIH1D1 (PIH1 domain containing 1)
- OAS3 (2'-5'-oligoadenylate synthetase 3)
- PSMF1 (proteasome inhibitor subunit 1)
- METTL1 (methyltransferase 1, tRNA methylguanosine)
- IGHG3 (immunoglobulin heavy constant gamma 3 (G3m marker))
- CRYM (crystallin mu)
- ERBB2 (erb-b2 receptor tyrosine kinase 2)
- CPNE3 (copine 3)
- PHF6 (PHD finger protein 6)
- CRLF3 (cytokine receptor like factor 3)
- RAD50 (RAD50 double strand break repair protein)
- PAG1 (phosphoprotein membrane anchor with glycosphingolipid microdomains 1)
- MEMO1 (mediator of cell motility 1)
- ARHGEF7 (Rho guanine nucleotide exchange factor 7)
- UBE2O (ubiquitin conjugating enzyme E2 O)
- LSM6 (LSM6 homolog, U6 small nuclear RNA and mRNA degradation associated)
- WDR11 (WD repeat domain 11)
- KIF2A (kinesin family member 2A)
- PLEKHF2 (pleckstrin homology and FYVE domain containing 2)
- SYPL1 (synaptophysin like 1)
- GIT1 (GIT ArfGAP 1)
- GRHPR (glyoxylate and hydroxypyruvate reductase)
- CARM1 (coactivator associated arginine methyltransferase 1)
- POMP (proteasome maturation protein)
- DNAJC2 (DnaJ heat shock protein family (Hsp40) member C2)
- MIX23 (mitochondrial matrix import factor 23)
- ASPSCR1 (ASPSCR1 tether for SLC2A4, UBX domain containing)
- GGA2 (golgi associated, gamma adaptin ear containing, ARF binding protein 2)
- SMC1B (structural maintenance of chromosomes 1B)
- EIF1AY (eukaryotic translation initiation factor 1A Y-linked)
- CD37 (CD37 molecule)
- ABI3 (ABI family member 3)

Lower abundance (98):
- ABLIM1 (actin binding LIM protein 1)
- ACAD9 (acyl-CoA dehydrogenase family member 9)
- ACSS1 (acyl-CoA synthetase short chain family member 1)
- ALG2 (ALG2 alpha-1,3/1,6-mannosyltransferase)
- AP1G1 (adaptor related protein complex 1 subunit gamma 1)
- ARF6 (ARF GTPase 6)
- ARL8A (ARF like GTPase 8A)
- ATP6V0A2 (ATPase H+ transporting V0 subunit a2)
- BAK1 (BCL2 antagonist/killer 1)
- BCS1L (BCS1 ubiquinol-cytochrome c reductase complex chaperone)
- C1D (C1D nuclear receptor corepressor)
- CC2D1B (coiled-coil and C2 domain containing 1B)
- CCDC12 (coiled-coil domain containing 12)
- CDC27 (cell division cycle 27)
- CENPK (centromere protein K)
- CGNL1 (cingulin like 1)
- COQ5 (coenzyme Q5, methyltransferase)
- CPOX (coproporphyrinogen oxidase)
- CYC1 (cytochrome c1)
- DAD1 (defender against cell death 1)
- DDX59 (DEAD-box helicase 59)
- DENND2A (DENN domain containing 2A)
- EEF1A2 (eukaryotic translation elongation factor 1 alpha 2)
- EEIG2 (EEIG family member 2)
- EMC10 (ER membrane protein complex subunit 10)
- EMC6 (ER membrane protein complex subunit 6)
- ENTPD1 (ectonucleoside triphosphate diphosphohydrolase 1)
- ERLEC1 (endoplasmic reticulum lectin 1)
- ESRRB (estrogen related receptor beta)
- FAF2 (Fas associated factor family member 2)
- FECH (ferrochelatase)
- FH (fumarate hydratase)
- GALNT2 (polypeptide N-acetylgalactosaminyltransferase 2)
- GBA1 (glucosylceramidase beta 1)
- GLB1 (galactosidase beta 1)
- GMPPA (GDP-mannose pyrophosphorylase A)
- HEXB (hexosaminidase subunit beta)
- HMGN4 (high mobility group nucleosomal binding domain 4)
- HSDL2 (hydroxysteroid dehydrogenase like 2)
- IL2RG (interleukin 2 receptor subunit gamma)
- ISY1 (ISY1 spliceosome associated protein)
- KRR1 (KRR1 small subunit processome component)
- LIN7C (lin-7 cell polarity scaffold C)
- LMNA (lamin A/C)
- LOC105369341 (uncharacterized LOC105369341)
- LOC105376613 (uncharacterized LOC105376613)
- MBOAT7 (membrane bound acylglycerophosphatidylinositol O-acyltransferase MBOAT7)
- MCFD2 (multiple coagulation factor deficiency 2, ER cargo receptor complex subunit)
- MED23 (mediator complex subunit 23)
- MED27 (mediator complex subunit 27)
- MICU1 (mitochondrial calcium uptake 1)
- MIPEP (mitochondrial intermediate peptidase)
- MRPL9 (mitochondrial ribosomal protein L9)
- MRRF (mitochondrial ribosome recycling factor)
- MTFR2 (mitochondrial fission regulator 2)
- MTIF2 (mitochondrial translational initiation factor 2)
- NDUFA12 (NADH:ubiquinone oxidoreductase subunit A12)
- NDUFA9 (NADH:ubiquinone oxidoreductase subunit A9)
- NOA1 (nitric oxide associated 1)
- NT5DC1 (5'-nucleotidase domain containing 1)
- OAS2 (2'-5'-oligoadenylate synthetase 2)
- OCRL (OCRL inositol polyphosphate-5-phosphatase)
- OSTC (oligosaccharyltransferase complex non-catalytic subunit)
- PALS1 (protein associated with LIN7 1, MAGUK p55 family member)
- PDZD11 (PDZ domain containing 11)
- PHB1 (prohibitin 1)
- PLP2 (proteolipid protein 2)
- POGLUT1 (protein O-glucosyltransferase 1)
- PRPF18 (pre-mRNA processing factor 18)
- PURA (purine rich element binding protein A)
- RAB24 (RAB24, member RAS oncogene family)
- RAD18 (RAD18 E3 ubiquitin protein ligase)
- RPN1 (ribophorin I)
- SEC61G (SEC61 translocon subunit gamma)
- SEL1L (SEL1L adaptor subunit of SYVN1 ubiquitin ligase)
- SHTN1 (shootin 1)
- SIL1 (SIL1 nucleotide exchange factor)
- SSR3 (signal sequence receptor subunit 3)
- TBC1D9B (TBC1 domain family member 9B)
- TEX10 (testis expressed 10)
- TM9SF3 (transmembrane 9 superfamily member 3)
- TMEM126A (transmembrane protein 126A)
- TMF1 (TATA element modulatory factor 1)
- TOR1AIP1 (torsin 1A interacting protein 1)
- TPM4 (tropomyosin 4)
- TRIM44 (TRIM family member 44)
- UNG (uracil DNA glycosylase)
- UQCRB (ubiquinol-cytochrome c reductase binding protein)
- UQCRC1 (ubiquinol-cytochrome c reductase core protein 1)
- UQCRC2 (ubiquinol-cytochrome c reductase core protein 2)
- UQCRFS1 (ubiquinol-cytochrome c reductase, Rieske iron-sulfur polypeptide 1)
- UQCRH (ubiquinol-cytochrome c reductase hinge protein)
- WDR27 (WD repeat domain 27)
- WDR55 (WD repeat domain 55)
- WNT9A (Wnt family member 9A)
- ZNF101 (zinc finger protein 101)
- ZNF629 (zinc finger protein 629)
- ZNF671 (zinc finger protein 671)
